Organism: Homo sapiens
Source: MSigDB 2026.2.Hs, Human Phenotype Ontology

Members (185):
CEACAM3, GCLC, SDCCAG8, IGKC, CARMIL2, SERPINA1, CDSN, HIRA, CARD10, NKX2-1, RFX7, HLA-G, DCTN4, TRAIP, WDR11, CD274, BBS2, FOCAD, EDNRA, OSBPL2, RELB, CCDC28B, TGFB3, FCGR2A, MIA3,
CFAP418, EP300, CFAP54, IFT74, COX4I2, SLC27A4, ODC1, SIX3, GAS1, ERCC2, IGF2, GSTM3, GP9, ITPR3, ALG9, CDKN1C, VPS51, ZNF699, CEP290, SLC26A9, SIK3, PEX5, NFKB2, LRRC7, LZTFL1,
ADA, DISP1, LRBA, ELOVL4, PGM3, ERI1, LIG4, MTOR, DOCK8, SCLT1, BBS10, TM2D3, GINS3, FOXH1, NOD2, IFT172, SCGB3A2, TGIF1, KDM6B, BBS1, TGFBR1, TGFB1, MIF, ALMS1, LIFR,
CIROZ, BBS9, FGFR1, GP1BA, DDX41, LTBP3, RREB1, TNF, IPO8, ZIC2, PEPD, CEACAM6, RNU6ATAC, TGFBR2, FOXP2, BCL11B, LYN, KCNN4, ADAMTSL2, LMX1B, FBN1, AFF4, CREBBP, CFTR, IL13,
ARL6, GNB1, IFT27, IGHG2, WAC, PLCG2, ODAD3, CCL11, CRIPTO, STX1A, ARVCF, RIC1, COMT, SHH, UBAP2L, SMAD3, FBXO11, NEK9, TTC8, HMOX1, FLG, PTGER2, ALDH3A2, CDON, DPP9,
JAK1, SCN4A, TBX21, MUC7, MKKS, CARD11, TRIM32, UNC45A, SCAPER, NPHP1, BBS12, BBS4, UNC13A, USP7, SPINK5, STXBP1, AGR2, BBS5, STAT6, JMJD1C, BBS7, SLC9A3, SLC11A1, IDS, GUK1,
CASP8, DLL1, GRHL2, PTCH1, PLAG1, CLCA4, CDC42BPB, HFE, NODAL, HMGA2, GLI2, FGF8, ARSL, SUFU, TBX1, GGT1, TBCK, SMAD2, IFT56, WDPCP, BBIP1, IL6ST, TALDO1, SLC6A14, MKS1,
SEC24C, GP1BB, ALOX5, GNB2, CEP19, HNMT, TGFB2, AMOTL1, SDHD, UFD1

Gene set: HP_ASTHMA
Asthma. Asthma is characterized by increased responsiveness of the tracheobronchial tree to multiple stimuli, leading to narrowing of the air passages with resultant dyspnea, cough, and wheezing. [https://orcid.org/0000-0002-0736-9199]
Exact source: HP:0002099
